USMANI-RIAZUDDIN SYNDROME, AUTOSOMAL RECESSIVE
Homo sapiens, Rat Genome Database disease ontology annotations

This disease is a neurodevelopmental disorder characterized by global developmental delay with impaired intellectual development and speech delay, spasticity, and behavioral abnormalities, most commonly aggressive behavior.

Identifier: DOID:9002076
Synonyms: autosomal recessive Usmani-Riazzudin syndrome; USMANI-RIAZUDDIN SYNDROME, AUTOSOMAL RECESSIVE; USRISR
Parent terms: is a Neurodevelopmental Disorders; is a Muscle Spasticity
Evidence codes: IAGP association of genotype and phenotype

Genes annotated directly (1):
- AP1G1 (adaptor related protein complex 1 subunit gamma 1): IAGP from ClinVar; IAGP from OMIM; IAGP from ClinVar PMID:25741868
